NR1D2 (nuclear receptor subfamily 1 group D member 2)
Homo sapiens, ChEA3, Enrichr query co-occurrence library

Content: the 300 genes that most often appear with the factor in gene lists submitted for enrichment analysis

Co-occurring genes (298):
BHLHE40, EGR1, GC, NR1D1, NCOA3, TEF, DUSP12, KLF9, TXNIP, DDIT4, FOS, PER3, SGK1, JUN, KLHL24, CTDSP2, ITM2C, KLF6, PDPK1, CDKN1A, HOOK2, NR3C1, PRNP, KLF4, CREBRF,
SLC38A2, ATF3, PGAP3, RORA, BTG1, CITED2, DUSP6, KLF10, HOOK1, PIK3R1, TSC22D3, IRS2, NFKBIA, DDR2, PDK4, ERRFI1, RHOB, CCN2, HECA, NDRG1, NR4A1, ID2, GLUL, ZFP36, DLEC1,
BCL6, HERPUD1, BMAL1, ARRDC3, BTG2, SERPINB8, RGS2, PCDHB16, COLEC11, ATP1B1, AURKB, ZFP36L1, JUNB, GADD45B, LRIG1, EPAS1, GADD45A, NAMPT, PER2, TFRC, AHNAK, CEBPB, FKBP5, FBXO32, MLF2,
VEGFA, FOXO3, NFIL3, IER3, PXDN, IVNS1ABP, ID3, IL6ST, TOB1, H1-0, MAFF, ARID5B, PHLDA1, PKN1, CCND1, ID1, CCNG2, THBS1, GABARAPL1, PIM3, MBNL1, PNRC1, INSIG1, HSPH1, TIMP3,
CD55, ABCA1, ZFP36L2, HBP1, FOSL2, SELENOP, NRIP1, LIFR, ZBTB20, H1-2, LGALS3, ITPR1, IFRD1, PTP4A3, SLC38A1, NR4A2, PLPP3, TRAF3, PLK2, CLU, SMIM29, IRF1, PIGU, CXXC1, TNFAIP3,
SATB1, DNPEP, HSPA8, POLR1G, HIVEP2, TSC22D1, MT2A, DPYSL2, CCNG1, SERPINE2, DDIT3, PDCD4, GATD3, LPIN1, MEF2C, RETREG1, HMOX1, MYC, EPHX1, CCN1, CXCL10, HIF1A, CD9, SLC2A1, MXI1,
SOCS2, SESN1, SLC7A5, ZBTB16, SORL1, ANKRD12, SMAD7, PFKFB3, CSTB, VSIG2, CHEK2, PLPPR3, YPEL5, WEE1, FEM1C, SLC25A21, ACSL1, MGLL, AKAP12, HMGCS1, TRIB1, ETS1, DNAJB9, ADD3, VIM,
NFAT5, BHLHE41, NFKBIZ, PMEPA1, HSPA5, MKNK2, GNPDA1, MBNL2, TIPARP, SQSTM1, PTP4A1, SPARC, DUSP5, GPCPD1, SDC4, OXR1, FABP5P1, SOCS3, ATP2B1, CIRBP, ETS2, MYLIP, MAFB, SLC7A11, ENPP2,
HSPB1, IFIT3, BNIP3, ANXA1, SKIL, TINAGL1, TGFBR3, HSP90AA1, YPEL2, PIK3IP1, ALDH1A1, CLIC4, PCMTD1, ADM, ITGA6, FOSB, SLC12A2, PPP1R15A, IGFBP3, CA2, CAV1, GSN, MRPS7, IRF2BP2, TGFBR2,
CELSR1, EIF4A2, STAT1, UGCG, IFITM3, EMP1, LPL, ENC1, LONP1, TCF7L2, CADPS2, MSMO1, SOX4, USP2, ELL2, SMARCA2, CAMK2D, DHRS3, GADD45G, CEBPD, RND3, IGFBP5, FTH1, CHD6, APOE,
FNIP1, MTCH1, HHAT, PTEN, IGFBP4, SLC20A1, MCL1, CRY1, BNIP3L, MRPS12, DUSP4, NEK7, IRS1, FMO4, GDF15, NIBAN1, TUBA4A, KLF3, CCND2, LDHA, ARL4C, FN1, CD44, CDKN1B, IDI1,
MRTFA, TNS3, SLC3A2, CNTN1, TGIF1, CD74, ARL4A, JMY, EPRS1, ANK1, EIF5, ALCAM, VLDLR, PDE4B, ANXA2, C3, FOXO1, TCP11L2, S100A10, GBP2, CDC42EP3, CXCR4, NUPR1
